regulation of chromosome segregation (GO:0051983)
Mus musculus, miEAA, GO Annotations indirect mature

microRNAs (18):
mmu-miR-34b-5p, mmu-miR-466o-3p, mmu-miR-134-5p, mmu-miR-139-5p, mmu-miR-466a-3p, mmu-miR-466m-3p, mmu-miR-340-5p, mmu-miR-546, mmu-miR-297b-3p, mmu-miR-129-5p, mmu-miR-17-5p, mmu-miR-466d-3p, mmu-miR-467g, mmu-miR-1938, mmu-miR-466e-3p, mmu-miR-541-5p, mmu-miR-5135, mmu-miR-466l-3p
